Gene set: TG(18:1(9Z)/o-18:0/20:2n6)
Species: Homo sapiens
Database: Harmonizome dataset HMDB Metabolites of Enzymes
Link: http://www.hmdb.ca/metabolites/HMDB50288
Set type: metabolite
Association: protein-metabolite associations by manual literature curation
Measurement: association by literature curation

Genes (34):
APOA1 APOA4 APOA5 APOB APOC3 APOE CD36 CEL CES1 CETP CPT1A CPT1B CPT2 DGAT1 DGAT2 LIPA LIPC LIPE LIPF LIPG LPL MGLL MOGAT1 MOGAT2 MOGAT3
MTTP P4HB PLB1 PNLIP PNLIPRP1 PNLIPRP2 PNPLA3 PNPLA4 SLC27A1
